ZNF711 (Homo sapiens): relations recorded in MSigDB transcription factor motif sets

ZNF711 has its expression controlled by ARNT; ATF2; ATF4; CREB1; E4F1; ESR1; FOXF2; FOXO1; FOXO4; GATA1; HLF; LEF1; MYC; NF1; NFIL3; ONECUT1; OR5I1; PAX3; PBX1; PITX2; PTF1A; SOX9; SRY; YY1.